mmu-miR-190b-5p
Mus musculus, RegNetwork

Targets (223):
1700019A02Rik, Aadat, Actr3, Adgrb3, Adipor2, Agfg1, Aig1, Akap14, Akap9, Ang, Ankrd34c, Arf4, Arfgef1, Arpc5, Arpp21, Atad2, Atp11a, Atp1a3, BC049635, BC052040, Bdnf, Bhlha9, Bmp5, Boc, Brinp3,
Cacna1d, Camk1d, Capn2, Carnmt1, Ccar1, Ccdc15, Cebpa, Celf4, Cenpn, Chpf2, Clcf1, Clec4b2, Cmss1, Cntd1, Cntn6, Cphx1, Cpne3, Cramp1, Cspg5, Ctdnep1, Cxxc4, Cygb, Dcaf1, Dennd5b, Dld,
Dmd, Dmrtc1a, Dmwd, Dnajc14, Dnmt3l, Dop1b, Dram2, Dtwd1, Egfr, Eif4a2, Eif5, Elavl4, Emd, Enpp2, Epc2, F13b, F2r, Faim, Fat1, Fezf2, Fgf10, Fgf14, Fndc3b, Foxp2, Gabarapl1,
Gabrb2, Gadl1, Galk2, Gm10488, Gm5168, Gm5460, Gm5592, Gm5935, Gnal, Gphn, Gpr101, Hapstr1, Has2, Haus4, Hbs1l, Hc, Heca, Herc6, Hgf, Hmgb3, Hsd17b4, Ildr1, Irs4, Itm2a, Itpr3,
Kcna5, Kcnip1, Kcnj6, Kdm1b, Kif20b, Kif5a, Larp1b, Lhx9, Lin7a, Lmcd1, Lrrn3, Lsm10, Ltn1, Lyar, Lysmd2, Mamdc2, Mb21d2, Mbnl3, Melk, Mex3b, Mfsd6, Mta2, Mtm1, Myef2, Myh10,
Myo5a, Nbea, Nemf, Neurod1, Nfe2l1, Nfia, Nfx1, Nkx6-1, Nlgn1, Nr1h4, Nup153, Otor, Oxct1, Pacsin1, Pcdh15, Pdcd4, Phf20l1, Phf7, Phip, Plcxd3, Plekha3, Pmepa1, Polq, Ppp2r1b, Pptc7,
Pramel17, Prune2, Psmd10, Ptpra, Ptprs, Pxt1, Rasl11a, Rbak, Rbm26, Rbp4, Rhoa, Riok1, Rnase4, Rnf144a, Rnf146, Rock1, Rragb, Rsbn1, Rsrp1, Rwdd1, Samd4, Samd9l, Sap30, Scaf11, Sec14l1,
Serpinb9f, Setbp1, Sfswap, Sigmar1, Skap1, Slc17a6, Slc26a3, Slc33a1, Smad2, Smc6, Smchd1, Spon1, Sptbn1, Srsf1, St6galnac3, Stc1, Stk24, Stk35, Sucla2, Synj2, Tank, Tbc1d14, Tbrg1, Tcf4, Tcp11,
Tjp1, Tmem216, Tmem39a, Tnfaip8l3, Tnrc6a, Tnrc6b, Tnrc6c, Tprg1, Trappc8, Trim32, Trim36, Trp53inp1, Trps1, Ttc5, Usp38, Wbp4, Wdr44, Wsb1, Xpo1, Ythdf3, Ywhae, Zfp511, Zic3
